short-rib thoracic dysplasia 13 with or without polydactyly
Mus musculus, Alliance of Genome Resources disease annotations

An asphyxiating thoracic dystrophy that has material basis in homozygous mutation in the CEP120 gene on chromosome 5q23.

Identifier: DOID:0110093
Synonyms: SRTD13
Parent terms: is a asphyxiating thoracic dystrophy; is a autosomal recessive disease
Evidence codes: IEA electronic annotation

Associated genes (1):
- Cep120 (centrosomal protein 120): implicated via orthology, IEA based on CEP120 (Hsa)
